Organism: Gallus gallus
Source: Gene Ontology annotations
Aspect: biological process
Evidence codes: IEA electronic annotation; ISS sequence or structural similarity

Genes annotated directly (2):
- SRSF6 (serine and arginine rich splicing factor 6): involved in, IEA
- VIL1 (villin 1): involved in, IEA; ISS

Further genes annotated to more specific terms (58):
- FOXA2 (forkhead box A2)
- ST3GAL4 (ST3 beta-galactoside alpha-2,3-sialyltransferase 4)
- FGB (fibrinogen beta chain)
- A0A8V0XX09
- CD36 (CD36 molecule)
- CD109 (CD109 molecule)
- ARFGEF1 (ADP ribosylation factor guanine nucleotide exchange factor 1)
- MMRN1 (multimerin 1)
- ABHD17A (abhydrolase domain containing 17A)
- CPB2 (carboxypeptidase B2)
- SERPINE2 (serpin family E member 2)
- SMOC2 (SPARC related modular calcium binding 2)
- DMTN (dematin actin binding protein)
- FGG (fibrinogen gamma chain)
- ITGB1 (integrin subunit beta 1)
- PRKCE (protein kinase C epsilon)
- TFPI (tissue factor pathway inhibitor)
- FERMT1 (fermitin family member 1)
- CRK (CRK proto-oncogene, adaptor protein)
- EPHB2 (EPH receptor B2)
- MYLK (myosin light chain kinase)
- F2 (coagulation factor II, thrombin)
- SERPINF2 (serpin family F member 2)
- RREB1 (ras responsive element binding protein 1)
- FGA (fibrinogen alpha chain)
- ANXA1 (annexin A1)
- C1QTNF1 (C1q and TNF related 1)
- KLKB1 (kallikrein B1)
- FIGNL2 (fidgetin like 2)
- FERMT2 (fermitin family member 2)
- HRAS (HRas proto-oncogene, GTPase)
- PTEN (phosphatase and tensin homolog)
- FGL1B (fibrinogen like 1B)
- HPSE (heparanase)
- MTOR (mechanistic target of rapamycin)
- TMEM97 (transmembrane protein 97)
- CAV1 (caveolin 1)
- NFE2L2 (nuclear factor, erythroid 2 like 2)
- CASK (calcium/calmodulin dependent serine protein kinase)
- LOC428593 (plasminogen-like)
- HRG (histidine rich glycoprotein)
- WISP1 (WNT1 inducible signaling pathway protein 1)
- HBEGF (heparin binding EGF like growth factor)
- AJAP1 (adherens junctions associated protein 1)
- OPN5 (opsin 5)
- KANK1 (KN motif and ankyrin repeat domains 1)
- PHLDB2 (pleckstrin homology like domain family B member 2)
- F3 (coagulation factor III, tissue factor)
- ANO6 (anoctamin 6)
- PLG (plasminogen)
- EMILIN2 (elastin microfibril interfacer 2)
- MYOZ1 (myozenin 1)
- CD9 (CD9 molecule)
- THBS1 (thrombospondin 1)
- SH2B3 (SH2B adaptor protein 3)
- ADRA2A (adrenoceptor alpha 2A)
- KNG1 (kininogen 1)
- LOC121109863 (microtubule-actin cross-linking factor 1-like)

GO term: regulation of wound healing
Any process that modulates the rate, frequency, or extent of the series of events that restore integrity to a damaged tissue, following an injury.
Identifier: GO:0061041
Parent terms: is a regulation of response to wounding
Regulates: regulates wound healing
Child terms with annotated genes: regulation of blood coagulation (28); regulation of vascular wound healing (2); negative regulation of wound healing (25); positive regulation of wound healing (30); regulation of wound healing, spreading of epidermal cells (7)
